GOBP_AMELOGENESIS
Homo sapiens, MSigDB 2026.2.Hs, GO biological process

amelogenesis

Exact source: GO:0097186

Members (18):
ODAPH, KLK4, AMELX, KLK5, MMP20, FAM20A, CFTR, SLC24A4, SLC4A2, STIM1, ITGB6, FAM20C, ENAM, AMELY, AMTN, RELT, CSF3R, TBX1
